# congenital disorder of glycosylation Ii

Organism: Saccharomyces cerevisiae S288C
Source: Alliance of Genome Resources disease annotations
Evidence codes: IEA electronic annotation

A congenital disorder of glycosylation I that is characterized by iris coloboma, cataract, infantile spasms, developmental delay and abnormal coagulation factors and has material basis in compound heterozygous mutation in the ALG2 gene on chromosome 9q22.

Associated genes (1):
- ALG2 (GDP-Man:Man(1)GlcNAc(2)-PP-dolichol alpha-1,3-mannosyltransferase): implicated via orthology, IEA based on ALG2 (Hsa)

Identifier: DOID:0080561
Synonyms: ALG2-CONGENITAL DISORDER OF GLYCOSYLATION; CDG1I; CDG Ii; CDGIi; congenital disorder of glycosylation 1i; congenital disorder of glycosylation type 1I
Parent terms: is a congenital disorder of glycosylation type I; is a autosomal recessive disease
